Gene list: mitochondrial outer membrane (GO:0005741)
Species: Caenorhabditis elegans
Database: WormEnrichr library GO Cellular Component AutoRIF
Set type: genes linked to the term through PubMed papers that mention both

Genes (32):
atad-3 ced-9 chch-3 cps-6 daf-16 daf-2 daf-28 dyn-1 eat-3 egl-1 fzo-1 gbf-1 gem-1 immt-1 immt-2 ins-22 lbp-8 let-23 let-60 lig-4 lin-45 mec-2 mics-1 moma-1 mpk-1
nsy-1 oxi-1 pyr-1 skn-1 slc-25A37 slcr-46.3 wht-6
